Organism: Saccharomyces cerevisiae S288C
Source: Gene Ontology annotations
Aspect: molecular function
Evidence codes: IDA direct assay; IEA electronic annotation

Genes annotated directly (1):
- YKL033W-A (haloacid dehalogenase superfamily protein): enables, IDA PMID:26071590; IEA

GO term: pseudouridine 5'-phosphatase activity
Catalysis of the reaction: pseudouridine 5'-phosphate + H2O = pseudouridine + phosphate.
Identifier: GO:1990738
Parent terms: is a phosphatase activity
